Organism: Homo sapiens
Source: Probes & Drugs

Targets (13):
- SLC18A2 (solute carrier family 18 member A2): biochemical pActivity 5.77
- AGTR1 (angiotensin II receptor type 1): biochemical pActivity 5.02
- KCNK2 (potassium two pore domain channel subfamily K member 2): inhibitor
- CACNA1D (calcium voltage-gated channel subunit alpha1 D): biochemical pActivity 4.22; cellular pActivity 4.57
- ACHE (acetylcholinesterase (Yt blood group)): biochemical pActivity 4.87
- CACNA1S (calcium voltage-gated channel subunit alpha1 S): biochemical pActivity 4.22; cellular pActivity 4.57
- KCNH2 (potassium voltage-gated channel subfamily H member 2): blocker, inhibitor; biochemical pActivity 8.19; cellular pActivity 7.89; drug target
- KCNH1 (potassium voltage-gated channel subfamily H member 1): blocker; biochemical pActivity 7.5
- CHRM2 (cholinergic receptor muscarinic 2): biochemical pActivity 5.17
- DRD3 (dopamine receptor D3): biochemical pActivity 5.79
- CACNA1C (calcium voltage-gated channel subunit alpha1 C): biochemical pActivity 4.22; cellular pActivity 4.57
- KCNJ12 (potassium inwardly rectifying channel subfamily J member 12): inhibitor
- CACNA1F (calcium voltage-gated channel subunit alpha1 F): biochemical pActivity 4.22; cellular pActivity 4.57

Compound: DOFETILIDE
